heart field specification (GO:0003128)
Danio rerio, FishEnrichr library GO Biological Process GeneRIF

Set type: genes linked to the term through PubMed papers that mention both

Genes (13):
ajuba bmp4 ctnnb1 fgf1a gata5 gata6 irx4a isl1a lft1 ltbp3 nkx2-5 tmem88a wnt8a
